Organism: Homo sapiens
Source: Gene Ontology annotations
Aspect: biological process
Evidence codes: ISS sequence or structural similarity

Genes annotated directly (1):
- ADRA1A (adrenoceptor alpha 1A): involved in, ISS

GO term: norepinephrine-epinephrine vasoconstriction involved in regulation of systemic arterial blood pressure
A process that results in a decrease in the diameter of an artery during the norepinephrine-epinephrine response to decreased blood pressure.
Identifier: GO:0001994
Synonyms: noradrenaline-adrenaline vasoconstriction involved in regulation of blood pressure; norepinephrine-epinephrine vasoconstriction during blood pressure regulation
Parent terms: is a vasoconstriction; part of positive regulation of blood pressure by epinephrine-norepinephrine
